PMC7540151 F2
Homo sapiens, Enrichr library PFOCR Pathways 2023

Study: PMC7540151
Set type: genes read from a pathway figure of a published paper
Resource: https://pfocr.wikipathways.org/

Genes (9):
BCL6, AXIN2, CD276, LEF1, BCL2, CRMP1, CYP1B1, DKK2, FGF9
